Organism: Homo sapiens
Source: Harmonizome dataset GAD Gene-Disease Associations
Set type: disease
Association: gene-disease associations curated from genetic association studies
Measurement: genetic association by data aggregation from genome-wide association and other genetic association studies

Genes (141):
FBXL19 KIR3DS1 IL10 TNXB ZNF816 NAT2 HLA-DOB MMP2 HLA-E RNF114 GPSM3 C2 EDN1 CDKAL1 IFIH1 CSTA PSORS1C2 SERPINB8 KIR2DL5A TRAF3IP2 KIR2DS1 MICA COG6 REL PRORP
KIR3DL2 STAT4 KIR3DL1 ERAP1 IL23R NFKBIA GJB2 CTLA4 ACE PSORS5 IL20RB HLA-DMA RUNX1 KIR2DL1 ABCG2 LCE3A SLC6A4 MIF IL12B MUCL3 LST1 NOTCH4 AGER TNF NQO1
MICB STAT2 RNF5 IL1RN PSORS6 GSTT1 TAP2 IL13 TAP1 VDR LCE3D CCL2 TCF19 IL20RA REV3L HLA-A PSMB9 LCE3C HTR2A APOE PSMB8 CD226 TNFAIP3 FLG KIR2DL3
IL22 IL4R POU5F1 CAST NHERF1 TGFB1 TSBP1 IFNLR1 KIR2DS4 KIR2DP1 IRF5 PTPN22 ABCC1 CDSN LCE3B TNIP1 KIR2DS5 TRIM40 HLA-G SPATA2 KIR2DS2 HLA-DQB1 IL23A SERPINA1 TSC1
KIR3DL3 IL2 TYK2 PSORS1C3 PSORS1C1 IL4 PBX2 NOS2 GSTM1 IFNG HLA-C AGPAT1 NOD2 NFKB1 DEFB1 SUMO4 CSMD1 LTA KIR2DS3 DDR1 TRIM15 KIR2DL2 HLA-DRB4 IRF2 HCP5
MUC21 IL6 ADAM33 HLA-DQA1 HLA-DRB1 MTHFR HLA-B KIR2DL4 PTTG1 VEGFA CYP1A1 HLA-DMB KCNH7 MCCD1 ABHD16A CCHCR1

Gene list: psoriasis
A common genetically determined, chronic, inflammatory skin disease characterized by rounded erythematous, dry, scaling patches. The lesions have a predilection for nails, scalp, genitalia, extensor surfaces, and the lumbosacral region. Accelerated epidermopoiesis is considered to be the fundamental pathologic feature in psoriasis. (Experimental Factor Ontology, EFO_0000676)
